# abdominal segment 10

Organism: Drosophila melanogaster
Source: FlyBase phenotype annotations (phenotypic class, or the anatomical structure affected)

Tenth most anterior segment of the abdomen.

Genes whose perturbation gives this phenotype (10):
- cad (caudal): cad<2> PMID:8555109
- fs(1)M3 (female sterile (1) M3): fs(1)M3<1901> PMID:2516795
- fs(1)N (female sterile (1) Nasrat): fs(1)N<12> PMID:2516795
- Hsc70-4 (Heat shock protein 70 cognate 4): Hsc70-4<03550> (maternal effect) PMID:8978055
- ksr (kinase suppressor of ras): ksr<S-638> (germ-line clone) PMID:8521512
- Ras85D (Ras oncogene at 85D): Ras85D<05703> PMID:8978043; Ras85D<e2F> PMID:8978043
- run (runt): run<VP16.1-506.hs> PMID:9003784
- tor (torso): tor<1> PMID:2516795; tor<2> PMID:2516795; tor<4> PMID:9136016
- trk (trunk): trk<3> PMID:2516795; trk<R153> PMID:2516795
- tsl (torso-like): tsl<1> PMID:2516795

Further genes annotated to more specific terms (42):
- rl (rolled)
- wg (wingless)
- Pcl (Polycomblike)
- psq (pipsqueak)
- ptc (patched)
- pum (pumilio)
- bi (bifid)
- dpp (decapentaplegic)
- stau (staufen)
- alb (alberich)
- cos (costa)
- tra2 (transformer 2)
- ix (intersex)
- thvd (thick vein delta)
- bcd (bicoid)
- sim (single-minded)
- vas (vasa)
- swa (swallow)
- dsx (doublesex)
- Dll (Distal-less)
- Abd-B (Abdominal B)
- put (punt)
- smo (smoothened)
- vir (virilizer)
- nanos (nanos)
- sx (sexcombless)
- her (hermaphrodite)
- en (engrailed)
- fkh (fork head)
- osk (oskar)
- vls (valois)
- Pka-C1 (Protein kinase, cAMP-dependent, catalytic subunit 1)
- Pc (Polycomb)
- E(z) (Enhancer of zeste)
- ken (ken and barbie)
- kni (knirps)
- lin (lines)
- Raf (Raf oncogene)
- hh (hedgehog)
- trx (trithorax)
- sge (shifted genitals)
- tud (tudor)

Identifier: FBbt:00000031
Parent terms: is a terminal segment; part of telson
Child terms with annotated genes: embryonic abdominal segment 10 (18); larval abdominal segment 10 (1); adult abdominal segment 10 (25); abdominal segment 10 anterior compartment (1)
